rno-miR-487b-3p
Rattus norvegicus, miRDB v6.0

Method: targets predicted by MirTarget, scored from 50 to 100; a score above 80 is most likely real

Predicted targets, score 80 to 90 (2):
Cxcl10, Mboat1

Predicted targets, score 90 to 100 (1):
Nsmf
